negative regulation of enteroendocrine cell differentiation
Sus scrofa, Gene Ontology annotations

Any process that stops, prevents or reduces the frequency, rate or extent of enteroendocrine cell differentiation.

Identifier: GO:7770019
Parent terms: is a negative regulation of epithelial cell differentiation
Regulates: negatively regulates enteroendocrine cell differentiation
Aspect: biological process
Evidence codes: IEA electronic annotation

Genes annotated directly (1):
- ZNF800 (zinc finger protein 800): involved in, IEA
